Desbuquois syndrome
Homo sapiens, Harmonizome dataset CTD Gene-Disease Associations

Desbuquois syndrome (DBQD) is an osteochondrodysplasia characterized by severe micromelic dwarfism, facial dysmorphism, joint laxity, multiple dislocations, vertebral and metaphyseal abnormalities and advanced carpotarsal ossification. Two forms have been distinguished on the basis of the presence (type 1) or the absence (type 2) of characteristic hand anomalies. (Orphanet Rare Disease Ontology, Orphanet_1425)

Link: http://ctdbase.org/detail.go?type=disease&acc=MESH:C535943
Set type: disease
Association: gene-disease associations by manual literature curation
Measurement: association by literature curation

Genes (1):
CANT1
